# clathrin-coated endocytic vesicle (GO:0045334)

Organism: Mus musculus
Source: miEAA, GO Annotations indirect mature

microRNAs (46):
- mmu-miR-1968-5p
- mmu-miR-9-5p
- mmu-miR-743a-3p
- mmu-miR-412-3p
- mmu-miR-15a-5p
- mmu-miR-153-3p
- mmu-miR-743b-3p
- mmu-miR-19b-3p
- mmu-miR-466k
- mmu-miR-1983
- mmu-miR-34b-5p
- mmu-miR-449a-5p
- mmu-miR-210-3p
- mmu-miR-1896
- mmu-miR-26a-5p
- mmu-miR-129-1-3p
- mmu-miR-1971
- mmu-miR-449b
- mmu-miR-324-3p
- mmu-miR-3102-5p
- mmu-miR-758-3p
- mmu-miR-466d-5p
- mmu-miR-34c-5p
- mmu-miR-129-2-3p
- mmu-miR-541-5p
- mmu-miR-5125
- mmu-miR-3470a
- mmu-miR-3110-5p
- mmu-miR-425-5p
- mmu-miR-34a-5p
- mmu-miR-3470b
- mmu-miR-340-5p
- mmu-miR-124-3p
- mmu-miR-17-5p
- mmu-miR-466i-5p
- mmu-miR-449c-5p
- mmu-miR-297a-5p
- mmu-miR-149-5p
- mmu-miR-223-3p
- mmu-miR-3069-5p
- mmu-miR-675-3p
- mmu-miR-362-5p
- mmu-miR-3087-3p
- mmu-miR-466l-5p
- mmu-miR-1981-5p
- mmu-miR-301b-3p
